Gene list: Postnatal microcephaly-infantile hypotonia-spastic diplegia-dysarthria-intellectual disability syndrome ORPHA:477673
Species: Homo sapiens
Database: Enrichr library Orphanet Augmented 2021
Set type: genes associated with a disease
Resource: http://www.orphadata.org/

Genes (101):
AK4, PHKA1, GOT2, GTF2IRD1, EPB41L1, CHST3, SEZ6L2, FGFR3, VWA1, PLEKHH3, NGEF, DAG1, SLC25A23, APBB2, ADCY6, CNOT12, PTPRG, KIAA1217, AMOTL2, UNC13B, CAP2, MEX3A, SYT7, ZNRF3, FKBP10,
ARHGAP39, FASN, TEAD4, CD276, LRP5, YWHAE, GAREM1, NR2F6, AIF1L, KCTD3, LRP4, PCGF2, B9D1, ENAH, DBNDD1, OGDHL, SOX9, CERS1, TBC1D16, GPT2, TEAD3, CTXN1, AARS1, ZDHHC9, MTSS2,
GPR37, CEP170B, IL17D, RTKN, GCSH, GNA11, DLG5, PLXNB1, MAGI1, SLC7A2, LGR4, BCAR1, MPDZ, EGFR, YAP1, EPB41L4B, CDR2L, SEMA3F, ZFYVE9, PTPN21, LARP6, LRP11, FAT1, ADGRA3, PTPRU,
DHCR24, PHGDH, CLDN12, DDAH1, GPC1, MMP15, PTPRF, OBSL1, TMEM198, LRRC20, RBFOX2, B4GALT2, TTC23, CASKIN2, RHBDF1, AADAT, SCD, PACSIN3, ASS1, SPTBN2, TEAD1, ACACA, PYCR1, DAB2IP, HSPA12A,
WWC1
